Organism: Homo sapiens
Source: ChEA3 tissue library, pancreas
Content: genes co-expressed with the factor in samples of this tissue

Co-expressed genes (300):
ZNF219, MEX3D, MIDN, ADAMTS7, MED25, CAMSAP3, NR2F6, EBF4, TRIOBP, GATA4, CCDC120, MLLT1, IFT140, BICRA, MAN2B1, PRMT2IP, ARHGAP39, ZFP36L2, FBRSL1, NECTIN2, TMEM132A, MDK, SMARCA4, WFDC2, CPXM1,
WFIKKN1, PRKCSH, GATA6, MIER2, ULK1, PGAP6, FOXA1, BRD3, FIGNL2, EMID1, TCF3, PLEKHG6, TMEM94, RNF44, SF3A2, NAA60, PMEL, SBK1, GPRC5C, SCAF1, PRR5-ARHGAP8, ZNF764, SERPINF1, DDAH2, PRR12,
ATXN7L3, ZNF444, RP5-1187M17.10, ERF, FBXL19, FZD2, MMP15, CHERP, TMEFF1, TTYH3, DOT1L, SSBP3, CACNB3, CARD10, LLGL1, HES1, SCAMP4, PHETA1, EFEMP2, CASKIN2, ZNF579, RBM46, PRAG1, ZNF358, SIX5,
EFS, MARCKSL1, DVL3, WIZ, ATN1, RBPMS, GPC2, PATZ1, OTUD5, PPP1R26, HSPG2, RFX1, MARCHF9, ISX, TMEM178A, BCAM, GUCA1A, FOXP4, IER5L, KDM4B, RAB43, DAPK3, ZNF768, MAP1S, NYNRIN,
MGRN1, PTOV1, MED16, WDR24, PRR15, TCF7L2, CD276, MFAP2, ZNF865, CGN, NHSL3, HEPH, TRAF4, HNRNPA0, FBLIM1, BTBD2, DMWD, SPHK2, REXO1, LMTK3, FZD7, HNF1A, NCKAP5L, AGRN, EPHA1,
FBRS, IGFBP2, ISYNA1, CPZ, PTPN23, ZNF316, PIGQ, CRTC1, KDM6B, IGDCC3, TRABD2B, HES4, PKDCC, CSNK1G2, TBC1D10B, NINL, INPPL1, QPRT, AUTS2, SOX21, IER2, LRRC4B, LAMB2, ZNF710, RRBP1,
LIMK1, REPIN1, GAL3ST1, CDX2, RTKN, LZTS2, SSC4D, HYAL2, ZNF513, PCBP4, NELFA, TMEM129, AC104131.1, CDH3, IGLON5, MAP2K7, MOV10, SHF, TNRC18, MTA1, ALG12, ECE1, DHRS3, RARA, MOXD1,
MNT, RCOR2, SEMA4C, DLL1, MAP3K11, PCSK4, PCGF2, TEAD3, ZFP36L1, MPST, AHDC1, WNK2, TSPAN14, KIAA0930, EFNA2, MARK4, SH3BP1, CRISPLD1, NOL4L, CIC, ARHGEF19, CTXN1, GAL3ST3, METRNL, RAMP1,
ARHGEF16, MXD4, ZNF282, ADCY6, ZNRF1, TOP3B, VIL1, FAM234A, RTN4R, CC2D1A, SOX2, STRN4, ATP13A2, SCRIB, PRR5, INPP5E, RP11-958N24.1, MAZ, SBF1, ARID3B, PLPPR3, OBSL1, WDR86, MARK2, ADAT3,
SH3GL1, KRT8, PACS2, ATG2A, ZNF205, CLIC6, SHKBP1, FZR1, ZNF628, LHFPL1, ANKRD9, ARID3A, NHS, RP5-961K14.1, ACTMAP, THBS3, ZNF837, PLXNB2, SLC7A3, TMEM184B, TNFRSF10B, FKBP8, MPND, SMO, PDE11A,
DGKQ, ZNF574, OVOL1, SPINT1, POLRMT, INTS1, SERPINF2, RFNG, ZNF532, AKAP17A, MBD3, CLSTN3, CRABP1, SAMD1, PI4KAP2, SNAPC4, SEMA6C, CNOT12, KDM2B, LMF2, BSG, ZNF213, TLE3, SLC26A1, SOX13,
SORBS3, MEGF8, EPHB4, RBBP8NL, ABL1, VWCE, PBX2, FAM171A2, TCF7L1, VRTN, PLCD1, HOXA1, CTB-50L17.10, SIRT6, FBLN1, MED15, ARHGAP42P2, SLC25A29, APOE, CEP131, PGM5P4, EPHB3, NCOR2, ARSLP1, SMAD6

Transcription factor: ZNF703 (zinc finger protein 703)
